Carnitine Palmitoyltransferase II Deficiency, Infantile
Rattus norvegicus, Rat Genome Database disease ontology annotations

Identifier: DOID:9007668
Synonyms: CARNITINE PALMITOYL TRANSFERASE II DEFICIENCY, SEVERE INFANTILE FORM; carnitine palmitoyltransferase II deficiency with hypoketotic hypoglycemia; hepatic CPT II deficiency; hepatocardiomuscular carnitine palmitoyltransferase II deficiency; infantile CPT2 deficiency
Parent terms: is a carnitine palmitoyltransferase II deficiency; is a liver disease; is a hypoglycemia
Evidence codes: ISO sequence orthology

Genes annotated directly (1):
- Cpt2 (carnitine palmitoyltransferase 2): ISO from CTD; ISO from OMIM; ISO from ClinVar PMID:10090476
